Organism: Homo sapiens
Source: Harmonizome dataset Pathway Commons Protein-Protein Interactions
Set type: interacting protein
Association: protein-protein associations from low-throughput or high-throughput protein-protein interaction data
Measurement: association by data aggregation

Genes (1116):
EIF2D, SMC4, SLC30A9, PHLDA2, NCSTN, SH3BP1, VCL, PIK3R4, ILKAP, LMAN2, TMED10, ARL8B, TNPO2, SMC3, ARHGDIB, RAC1, HADHA, TUFM, KIF5B, NEK6, CSNK1A1, ACAP2, DIDO1, MAPKAPK3, EIF2B5,
TXNDC5, STOM, RINT1, PCNA, STAT1, LARS1, ADK, CPT1A, DGKK, EPS8L2, CPSF6, CPNE1, CHMP1A, CACYBP, HADHB, PDIA6, NIBAN2, CYRIB, TRAPPC4, PABPC1, MAP2K3, XPO5, PSMD14, IKBIP, MAPK7,
AIMP1, UQCRC2, EFTUD2, RIC8A, RAB8A, SIGMAR1, VAC14, CDIPT, FLNB, LAMP2, PSAP, TMED1, UBR1, DYNC1LI1, BCAP29, ANXA4, PSMD1, VPS16, TMEM192, BLOC1S4, GNA11, POLD1, PLCB3, HSP90AA1, HSPD1,
GNAS, CLTA, TARS1, HSP90B1, CKAP5, PPL, SART3, CDK5, DNAJC9, PTPN6, PPP1R9B, RANBP1, CCT2, ACTN2, MAP2K2, SNF8, EHD1, NAPG, ABI1, VIPAS39, GNAI2, PSEN1, SNX7, PRMT1, ARF1,
NRDC, PRTN3, CDC23, ELMO3, EIF3H, RAB11A, MAPK13, BNIP1, STX12, PDZD8, HSP90AB1, EIF3B, PIK3R1, CSTF3, ESYT2, IRF9, RAB18, KNTC1, NUP50, CHD3, NCAPG, LDHB, CAPZA2, CYP11A1, LRPPRC,
RAP1GDS1, HGS, OSBPL11, ALAD, RPS6KA1, CCT5, TAOK1, PSMD12, SEPTIN7, LYN, EXOC5, RAB17, TRAP1, PRKACB, CTPS2, DARS1, TRRAP, HSP90AA2P, ACTG1, PLA2G4B, NUDC, MITD1, TACSTD2, SPTBN1, CSK,
MYH14, SLC25A6, CASP10, STS, GOLIM4, ITGB2, GOLGA7, PRDX2, VTA1, ULK3, HSPA9, WNK1, SQOR, LRBA, TRIM24, MARCKSL1, HAX1, HNRNPH1, EGFR, DYNLL1, DDB1, RPA2, ACTN1, GRK2, ANXA3,
STARD5, DHX15, ARL8A, TGFBRAP1, AP3M1, TEC, KIF5A, DOCK1, GBA1, FKBP8, MOGS, RHOA, MAPK14, ARHGEF7, VSNL1, KARS1, SNX5, S100A11, ATP1A1, SNX9, COPB2, RAN, VASP, DCTN3, SNAP29,
LSG1, ATAD3C, RIMS1, CAPN2, WLS, BZW2, PCBP1, OSBPL10, ATP6V0A1, IPO5, RPS6KA5, SEL1L, NSMCE3, ANXA7, RUFY1, RRAS, DNAJA1, CDK4, COMMD3, USE1, LANCL1, TXNDC17, SNAPIN, ZNF593, ARAF,
ATP2B4, AXIN1, STAMBPL1, SEC61B, GPRC5A, VPS29, SLC25A12, SLC25A24, CHD4, GOSR1, HAUS1, EIF2B1, LPCAT2, MAPK1, EIF3D, RSU1, PSMD11, EPB41L2, STX4, RMND1, ZMPSTE24, ATG7, ZW10, CKMT1A, SLC25A5,
EPS8L3, GLYR1, TBC1D1, HARS1, TECR, FNTA, CHMP5, PLS3, GOLT1B, SHD, TXLNG, UBE3C, ACLY, ACTN4, C11ORF48, CFL1, CSE1L, GALK1, STAM, AGK, RRM1, HSPA1B, EXOC6, GOLPH3L, PDS5A,
CTNNB1, TNFAIP8, RAB9A, GRTP1, TM9SF1, CADPS2, SEC61G, SLC3A2, AP2M1, TRIP13, CAB39, NEU1, UBQLN1, GGH, LPCAT1, ATP2B3, PRR4, TBC1D15, KIF2A, PRKAR2A, PLEKHF2, ZFPL1, CD9, STK39, SEC63,
EIF2B2, CUL4A, ARHGEF2, TNK1, ATP6V1B2, LIN7C, RHOT2, SCFD2, PLEKHA5, VAV2, SELENBP1, IQGAP1, RAP1A, TUBB3, OXSR1, TAP2, PACSIN2, CSNK2A2, SCARB2, SUMO2, TUBB1, CHMP6, SAR1A, SEPTIN14, SMC2,
TUBB4A, RAB11B, TAOK3, VPS51, MAP1S, MYOF, PRKAA1, EEF1D, CYFIP1, ATP2B1, SACM1L, COMMD5, ATP6V1B1, CNOT3, FLNC, SH2D3A, MARS1, PPP2R1A, ATP5F1C, GNB1, PSMD6, TK1, IPO9, PSMD13, ARHGAP35,
XIAP, FAR1, STAT5A, MAPRE1, DOP1B, SERPINH1, ERBB3, ATP2A3, EIF3F, TXNL1, SNX12, XRCC5, TUBAL3, RAB19, CHMP2A, CDK11A, CTNND1, LRRC8C, OLA1, CTSG, RAB20, SNX15, SET, VAMP8, SNX8,
RAB14, MON2, BLOC1S1, VPS45, ATP6V1C1, ATP2A1, DYNC1I2, RRAS2, CCT6A, SEPTIN2, SEPTIN10, ZNF706, ATL3, RIGI, RHEB, TXLNA, WASHC4, MYO6, EHD4, KIF1A, RABL3, TKFC, CUL4B, DTNBP1, TNPO1,
BLOC1S2, NAGLU, SRP72, SMAD4, GOSR2, NEDD1, ATP1A4, IST1, PITPNM1, RPS6KA3, TP53BP2, ANP32B, TTI1, ATXN10, STAT3, OSBP, CYRIA, ADRM1, PCYOX1, PRKAG1, GNAO1, HNRNPM, VPS11, PLEKHA7, OTULINL,
CCDC50, BLOC1S6, DNAJC13, SYNCRIP, UBXN1, APEX1, FBXO6, TOM1, EIF2B3, PLAA, YIF1A, ANAPC7, TAGLN2, RAB35, PCTP, ALDH2, PHB2, GNAQ, XPO4, RAB33B, RCC2, BAIAP2, STOML2, BAG6, SYNJ2BP,
TLN2, ANKRD11, COPG1, SEPTIN8, KIF5C, GMPS, EIF4A2, NRAS, PGAM5, TJP2, TRIM28, PLOD1, SNX6, SH3GLB1, CDC42, OPLAH, SNX4, AKT1S1, VRK1, PRKDC, RPS6KA4, URGCP, TBC1D9B, CHEK1, DNM1L,
TAP1, SERPINA3, ERGIC3, VPS26A, CHMP3, EXOC2, BUB3, CORO7, RIN1, CNOT10, STX5, ERLIN2, NSF, LAMTOR1, EZR, PSMD7, GRK3, GOLPH3, PICK1, GDI2, RAB2A, HOOK1, RABEP1, RAB1B, BCCIP,
DOCK6, SPC25, ASAH1, DOCK5, SEPTIN9, CDKN1A, SETD3, RAB43, CCT7, EXOC7, DDOST, USP15, AP2A2, SCAMP4, TBC1D10B, UBE2S, ATP6V1H, EXOC8, GAPVD1, SERPINB8, STAG1, GM2A, MSN, MYL6, SWAP70,
DYNLRB1, HEATR3, DOCK8, MYO1F, AFG3L2, PLEC, CTPS1, GART, PLEK2, PRAF2, UBE2O, VPS37B, BLOC1S5, RAB7A, KLC2, ASPSCR1, ACSF2, CYP19A1, GNAI1, HIP1R, PSMC6, HAUS3, PLA2G4A, RAP2B, ATAD3A,
CASK, IPO8, TUBB8, NF2, UBQLN2, TIPRL, MAPKAPK2, EEF1G, BANF1, ANXA11, CCT8, COPB1, SLC25A33, SFXN3, SEC23A, LGALS4, CNPY3, COG5, TBC1D17, HTT, APPL2, ATP5F1A, PHB1, MAOA, ATP5F1B,
IPCEF1, RHOT1, OGDHL, CAPZA1, WDR77, DCTN2, PDHA1, RPLP0, DHCR24, AHNAK, PPP4R3A, FAF2, ATG3, SF3A1, FTH1, RAB21, FGD3, ANXA1, NRBP1, APEH, EIF4A1, COPG2, IPO7, STK38, SFT2D2,
RMDN3, SRP68, CTSA, CISD2, HAT1, HSP90AA4P, PLS1, MYH9, CDC42SE2, ATM, LRCH4, EXOC1, ARL2, EPB41L5, GNAT3, ATAD1, IFRD1, HCFC1, ECSIT, TPX2, SMN2, KIF4A, VAPB, PTK2B, VDAC2,
IDH2, CDK1, GTPBP1, KPNB1, TBC1D4, DHCR7, XRCC6, AP1B1, CCT3, PITPNA, DLST, CDC42BPG, KLC1, STXBP2, RHOF, GUSB, PTPN9, MPO, SDF4, ATP4A, VAPA, AP1G1, GFPT2, FNBP1L, FDFT1,
PPP1CC, ELAVL1, VPS35, PRKACA, TMOD3, RACGAP1, CCND1, MYO7B, PSMC3, AGPAT5, ANXA9, PPP2R1B, PPP2CB, LCP1, TPM3, LDHA, CLASP2, ITPK1, RHOG, AP1M2, SNX14, ARL15, PCBP2, CHMP4B, TMPO,
ATP6V1C2, RABL2A, SNX27, MSH2, CAP1, ATP1A2, WASF2, ACOT11, GRB2, LASP1, ATP2A2, GNA12, TELO2, EIF4G1, PDCD4, SEC61A1, DYNC1LI2, MTPN, RAB3GAP1, APOD, DNM1, HSP90AB2P, IKBKB, PKM, SMARCB1,
GALC, RAC2, DHX9, MARK2, MAPK3, ACTG2, GAPDH, GAA, ZWINT, PPP5C, ATP6V1F, PRMT5, SEC31A, DNAJC5, USH1C, GPA33, TTC19, RTN3, MCM4, OSBPL3, CARS1, DNM2, SCAMP2, ARFGEF1, IQGAP3,
VPS28, PTPN1, SYNE2, XPO7, ATP6V1E1, RNPEP, VPS52, AP3B1, AP1S1, TSG101, AHCY, IMPDH2, ARFRP1, RAB25, CPNE3, RANBP17, CDC5L, MSLN, PRKCD, ZWILCH, RANGAP1, VAMP7, PFKP, ANXA6, MTAP,
KHDRBS1, KIFC1, PPM1A, URM1, FASN, IKBKG, CDC42BPB, SYK, ARL1, BCAP31, RAB3GAP2, ARHGAP4, MYO1D, CANX, LEMD3, PABPC3, RAB1A, COG4, PLBD1, GBF1, AARS1, TJP1, PABPC4, HSP90AB4P, MYO3B,
STXBP3, IDH1, SCAMP3, ABR, KIF20B, EPHA2, FGD4, PIN1, KCTD12, HLA-C, WDFY1, CNN2, SPECC1L, XPOT, NIBAN1, PLEKHG3, VPS18, GNA13, VPS4B, ERGIC1, GOPC, IQGAP2, CUX1, SCFD1, FCSK,
EIF4G3, CSDE1, BAZ1B, CLTC, UBA1, HIP1, PLEKHA2, STAT6, NOMO1, SCCPDH, MTOR, ELMO2, DUSP3, PDCD10, PSMD3, RAB22A, RABAC1, PSMC4, ARL6IP1, ARHGAP8, PDCD6, RPS6KA2, RAB6A, PDS5B, ARHGAP17,
HLA-B, CPLX1, SH3GL2, MOB1B, STX16, NUCLEOLIN, RAB5C, SRP14, SNX17, QARS, NAAA, GIGYF2, PLEKHH1, SHB, ARHGEF26, RASL11A, RABL6, NAPA, ZFYVE1, EXOC3, STX17, FERMT1, GLB1, CAPN6, RBX1,
ACTB, DIAPH1, GNAI3, SKP1, PITPNB, UBA7, CHP1, STX18, PMF1, GFPT1, M6PR, DGKQ, ARAP1, ERBIN, USP9X, SEC23B, VTI1A, SLC1A5, CAND1, PHGDH, NDUFS1, TRAPPC5, LMO7, AP3D1, SLC7A5,
PHLDA3, VARS1, MVP, VAMP3, ABCD1, PDCD6IP, FLOT1, SEC22B, HNRNPR, USO1, MAD2L1, CHI3L1, ALPP, CIB1, PKP4, CTSD, ARHGAP1, RBBP4, LRP10, CD46, ENO1, REPS1, BIN1, CHMP1B, SNTB2,
HSPA5, CARD9, EXPH5, SCYL1, CLPB, MYO1E, LGR5, RAB5B, MYL6B, DST, SNX3, VDAC1, MOSPD2, RNH1, PPP1CB, STARD10, ATP6V0C, VPS36, CLCN7, WASH2P, STIP1, ARF4, KIF11, RAB15, KHSRP,
PPT1, NKIRAS2, DNM3, ERLIN1, CNOT11, PSMC5, SEPTIN11, OGDH, ARHGAP18, MCM2, RAB10, PDIA3, NONO, CAT, SGK3, SURF4, ARAP3, STX8, MVB12A, TPP1, FRMPD3, RAB13, USP5, EPHB2, A2M,
RAB23, PAICS, STARD7, COPA, CYFIP2, COG3, MAPK8IP3, ANKFY1, MCM6, LAMP1, PPP2R2A, UCHL3, VPS33A, EEF2, RALA, TIMM50, CDC37, AP2B1, XPO1, NEK9, AP2A1, CHMP2B, RSF1, NF1, MAPK8,
ATP6V1D, RIF1, ADAM10, WASHC5, TUBGCP2, RACK1, WASHC2A, ATP2B2, SLC25A13, MX1, COPE, RAPGEF4, FLNA, VCP, ESYT1, CD63, CKAP4, PPP2CA, DNMBP, SH3GLB2, IARS1, BET1, RDX, GSK3B, ALDH1L2,
ATP6V1G1, EPS8, MTA2, FLII, SRPRA, ALDH18A1, CLGN, SNX2, ARHGEF1, PTP4A1, SUN2, CAMK2D, PRDX6, USP8, ANXA5, FIG4, NCKAP1L, TLN1, VPS33B, RAB5A, XRCC4, ARL5A, PPA2, PLEKHA1, UBC,
RB1, PTGR1, GRIPAP1, GADD45GIP1, ARFGEF2, VPS4A, ATP1A3, RARS1, HOOK2, KTN1, COPZ1, GARS1, LAMTOR3, CSNK1D, MAP2K4, MYO1B, CALR, PIK3C2B, OSBPL8, EXOC4, STAT5B, PLIN3, SNX1, ROCK1, ATP6V0D1,
PPP1CA, ARCN1, CLN5, RALB, HNRNPD, AIDA, EIF2B4, STEAP3, VTI1B, PKN2, JAK1, STX3, SNPH, SMAD2, STX7, PRKAB1, DYNC1H1, SNAP23, ACOT8, PTK2, SFT2D3, ACTN3, TRAPPC3, CENPV, KLC4,
SDHA, BAZ1A, YKT6, PPM1B, SMC1A, SLC35F6, PDHB, ILK, WASL, UHRF1, DDX28, SNX13, VPS25, COLGALT1, LGMN, CALM1, ANXA2, SCAMP1, GNAL, CUL3, TFRC, ATG5, DPYSL2, BABAM2, ERGIC2,
AZU1, PPP1R7, SPTAN1, SCP2, TSC1, ATR, WDFY3, ARHGEF10L, PSMD2, AP3S1, VPS39, PFKL, ARF6, IMMT, UNC93B1, DNAJA2

Gene list: ATP6V1A
ATPase, H+ transporting, lysosomal 70kDa, V1 subunit A. This gene encodes a component of vacuolar ATPase (V-ATPase), a multisubunit enzyme that mediates acidification of eukaryotic intracellular organelles. V-ATPase dependent organelle acidification is necessary for such intracellular processes as protein sorting, zymogen activation, receptor-mediated endocytosis, and synaptic vesicle proton gradient generation. V-ATPase is composed of a cytosolic V1 domain and a transmembrane V0 domain. The V1 domain consists of three A and three B subunits, two G subunits plus the C, D, E, F, and H subunits. The V1 domain contains the ATP catalytic site. The V0 domain consists of five different subunits: a, c, c', c", and d. Additional isoforms of many of the V1 and V0 subunit proteins are encoded by multiple genes or alternatively spliced transcript variants. This encoded protein is one of two V1 domain A subunit isoforms and is found in all tissues. Transcript variants derived from alternative polyadenylation exist. [provided by RefSeq, Jul 2008] (NCBI Entrez Gene Database, 523)
Link: http://www.ncbi.nlm.nih.gov/gene/523
